GO term: axonal transport of mitochondrion
Species: Macaca mulatta
Database: Gene Ontology annotations
Description: The directed movement of mitochondria along microtubules in nerve cell axons.
Identifier: GO:0019896
Synonyms: axon transport of mitochondria
Parent terms: is a mitochondrion transport along microtubule; is a axonal transport
Child terms with annotated genes: anterograde axonal transport of mitochondrion (4); retrograde axonal transport of mitochondrion (1)
Aspect: biological process
Evidence codes: IBA biological aspect of ancestor; IEA electronic annotation

Genes annotated directly: involved in, IEA (5):
HDAC6, HIF1A, HSBP1, NEFH, NEFL

Genes annotated directly: involved in, IBA (6):
- LOC703921 (protein ARMCX6)
- ARMC10 (armadillo repeat containing 10)
- ARMCX1 (armadillo repeat containing X-linked 1)
- ARMCX3 (armadillo repeat containing X-linked 3)
- ARMCX2 (armadillo repeat containing X-linked 2)
- SYBU (syntabulin)

Further genes annotated to more specific terms (5):
ACTR10, KIF5A, KIF5B, KIF5C, KIFC2
